microRNA set: mir-298
Organism: Rattus norvegicus
Source: miEAA, miRBase Family precursor

microRNAs (1):
rno-mir-298
